# MP:0003087 absent allantois

Organism: Mus musculus
Source: Enrichr library MGI Mammalian Phenotype 2017
Set type: genes associated with a phenotype

Genes (19):
- Acvr1 (activin A receptor, type 1)
- Afdn (afadin, adherens junction formation factor)
- Bmp4 (bone morphogenetic protein 4)
- Bmp8b (bone morphogenetic protein 8b)
- Ctdnep1 (CTD nuclear envelope phosphatase 1)
- Cubn (cubilin)
- Dab2 (disabled 2, mitogen-responsive phosphoprotein)
- Gnpnat1 (glucosamine-phosphate N-acetyltransferase 1)
- Hnf4a (hepatic nuclear factor 4, alpha)
- Ldb1 (LIM domain binding 1)
- Lin9 (lin-9 DREAM MuvB core complex component)
- Nodal (nodal growth differentiation factor)
- Prkci (protein kinase C, iota)
- Slc31a1 (solute carrier family 31, member 1)
- Smad2 (SMAD family member 2)
- T (brachyury, T-box transcription factor T)
- Tfap2c (transcription factor AP-2, gamma)
- THUMPD3-AS1
- Wnt3 (WNT family member 3)
